Organism: Mus musculus
Source: Gene Ontology annotations
Aspect: biological process
Evidence codes: IDA direct assay

Genes annotated directly (1):
- Plcb1 (phospholipase C, beta 1): involved in, IDA PMID:19687358

GO term: negative regulation of monocyte extravasation
Any process that stops, prevents or reduces the frequency, rate or extent of monocyte extravasation.
Identifier: GO:2000438
Parent terms: is a negative regulation of cellular extravasation; is a negative regulation of mononuclear cell migration; is a regulation of monocyte extravasation
Regulates: negatively regulates monocyte extravasation
